GO term: regulation of response to salt stress
Species: Arabidopsis thaliana
Database: Gene Ontology annotations
Description: Any process that modulates the frequency, rate or extent of response to salt stress.
Identifier: GO:1901000
Synonyms: regulation of response to ionic osmotic stress; regulation of salinity response
Parent terms: is a regulation of response to osmotic stress
Regulates: regulates response to salt stress
Child terms with annotated genes: regulation of cellular hyperosmotic salinity response (4); negative regulation of response to salt stress (16); positive regulation of response to salt stress (18)
Aspect: biological process
Evidence codes: IMP mutant phenotype

Genes annotated directly (14):
- AT1G56060 (cysteine-rich/transmembrane domain protein B): acts upstream of or within, IMP PMID:30701352
- ERA1 (Prenyltransferase family protein): involved in, IMP PMID:26147561
- ATL63 (TOXICOS EN LEVADURA 63): acts upstream of or within, IMP PMID:25704231
- PHL1 (Homeodomain-like superfamily protein): involved in, IMP PMID:37165773
- FHY1: involved in, IMP PMID:25071219
- EMF1 (embryonic flower 1 (EMF1)): involved in, IMP PMID:23632855
- MYB68 (myb domain protein 68): involved in, IMP PMID:37165773
- ASG2 (transducin family protein / WD-40 repeat family protein): involved in, IMP PMID:26147561
- AT4G35987 (S-adenosyl-L-methionine-dependent methyltransferases superfamily protein): involved in, IMP PMID:24285794
- ULT1 (Developmental regulator, ULTRAPETALA): involved in, IMP PMID:23632855
- YY1 (zinc finger (C2H2 type) family protein): involved in, IMP PMID:26961720
- AT4G14300 (RNA-binding (RRM/RBD/RNP motifs) family protein): acts upstream of or within, IMP PMID:26923071
- UBP16 (ubiquitin-specific protease 16): involved in, IMP PMID:23232097
- AtHB23 (homeobox protein 23): involved in, IMP PMID:37165773

Further genes annotated to more specific terms (36):
- AT1G29060 (Target SNARE coiled-coil domain protein)
- AT1G30580 (GTP binding protein)
- AT1G78310 (VQ motif-containing protein)
- AT3G04970 (DHHC-type zinc finger family protein)
- AT3G44160 (Outer membrane OMP85 family protein)
- AT3G49810 (ARM repeat superfamily protein)
- AT4G33730 (CAP (Cysteine-rich secretory proteins, Antigen 5, and Pathogenesis-related 1 protein) superfamily protein)
- AT5G06210 (RNA binding (RRM/RBD/RNP motifs) family protein)
- AT5G08520 (Duplicated homeodomain-like superfamily protein)
- AT5G21100 (Plant L-ascorbate oxidase)
- AT5G65920 (ARM repeat superfamily protein)
- BPC1 (basic pentacysteine1)
- BPC2 (basic pentacysteine 2)
- BZIP24 (basic leucine zipper 24)
- C2 (Calcium-dependent lipid-binding (CaLB domain) family protein)
- DAL1 (E3 Ubiquitin ligase family protein)
- FLP (Duplicated homeodomain-like superfamily protein)
- HD1 (histone deacetylase 1)
- KEA1 (K+ efflux antiporter 1)
- KEA2 (K+ efflux antiporter 2)
- KEA3 (K+ efflux antiporter 3)
- LUH (LEUNIG-like protein)
- MEE27 (Transcription factor jumonji (jmj) family protein / zinc finger (C5HC2 type) family protein)
- MYB100 (myb domain protein 100)
- MYB20 (myb domain protein 20)
- MYB22 (myb domain protein 22)
- MYB73 (myb domain protein 73)
- MYB88 (myb domain protein 88)
- PSRP2 (RNA-binding (RRM/RBD/RNP motifs) family protein)
- RAS1 (RESPONSE TO ABA AND SALT 1)
- SK 11 (shaggy-related kinase 11)
- SLK1 (SEUSS-like 1)
- SLK2 (SEUSS-like 2)
- SLT1 (HSP20-like chaperones superfamily protein)
- TIL (temperature-induced lipocalin)
- WRKY8 (WRKY DNA-binding protein 8)
